# mitochondrion disassembly (GO:0061726)

Organism: Caenorhabditis elegans
Source: WormEnrichr library Coexpression Predicted GO Biological Process 2018
Set type: genes predicted for the term from their co-expression with genes already linked to it

Genes (94):
alg-2, apc-11, arf-1, arv-1, asd-1, ash-2, atg-16.1, atg-18, bir-1, bra-1, bud-31, C56E6.2, cdc-14, cdk-4, cdl-1, cdt-1, cec-4, ceh-21, cht-1, cks-1, copz-1, cyb-1, cyn-10, dhhc-1, dpff-1,
dpy-30, elof-1, F22B5.10, F33H2.3, F49C12.11, flwr-1, fox-1, gfl-1, gnrr-2, ham-3, hel-1, his-72, hlh-2, hmg-1.2, hpl-2, hrpa-1, hsb-1, hst-6, kbp-2, kin-10, lgg-1, lin-37, lin-53, lin-66, lsm-1,
lsy-2, mag-1, mdf-2, mdt-18, memb-1, mig-2, mis-12, mrg-1, nrde-3, pap-1, pbrm-1, pcn-1, pen-2, pmlr-1, pola-1, rnp-2, rnp-3, rnp-4, rpa-2, rpb-7, rsp-2, rsp-4, rsp-6, sam-4, set-1,
sex-1, sftb-6, smo-1, sms-2, snfc-5, snr-1, snr-3, snr-4, snrp-3, sorf-1, swan-1, taf-10, tam-1, top-1, ubc-16, ubc-3, unc-37, ung-1, vhl-1
